# metanephros glomerular epithelium

Organism: Mus musculus
Source: Alliance of Genome Resources curated wild-type expression
Aspect: anatomical structure

Genes expressed here (2):
- Flcn (folliculin): (TS28, knock-in reporter) PMID:19843504
- Vegfa (vascular endothelial growth factor A): (TS28, RNA in situ) PMID:1592003

Identifier: EMAPA:35458
Parent terms: is a metanephros epithelium; part of metanephros
